# congenital myopathy 10B

Organism: Xenopus laevis
Source: Alliance of Genome Resources disease annotations
Evidence codes: IEA electronic annotation

A congenital myopathy that is characterized by infantile- or childhood-onset myopathy, areflexia, dysphagia, and respiratory distress that usually requires nocturnal ventilation and that has material basis in homozygous or compound heterozygous mutation in the MEGF10 gene on chromosome 5q23. Biallelic mutation in the MEGF10 gene also causes a more severe congenital myopathy with overlapping features.

Associated genes (2):
- megf10.S (multiple EGF like domains 10 S homeolog): implicated via orthology, IEA based on MEGF10 (Hsa)
- megf10.L (multiple EGF like domains 10 L homeolog): implicated via orthology, IEA based on MEGF10 (Hsa)

Identifier: DOID:0081345
Synonyms: CMYO10B; CMYP10B; congenital myopathy 10B, mild variant; myopathy, areflexia, respiratory distress, and dysphagia, early-onset, mild variant
Parent terms: is a autosomal recessive disease; is a congenital myopathy
